YEATS4 (YEATS domain containing 4)
Homo sapiens, TFLink, small- and large-scale evidence

Targets (1):
- TP53 (tumor protein p53)
